MRCKB
Homo sapiens, Harmonizome dataset Kinase Library Serine Threonine Kinome Atlas

CDC42 binding protein kinase beta (DMPK-like). This gene encodes a member of the serine/threonine protein kinase family. The encoded protein contains a Cdc42/Rac-binding p21 binding domain resembling that of PAK kinase. The kinase domain of this protein is most closely related to that of myotonic dystrophy kinase-related ROK. Studies of the similar gene in rat suggested that this kinase may act as a downstream effector of Cdc42 in cytoskeletal reorganization. [provided by RefSeq, Jul 2008] (NCBI Entrez Gene Database, 9578)

Set type: kinase
Association: substrate-kinase associations from high-thorughput phosphoproteomics data
Measurement: protein phosphorylation by PSPA

Genes (100):
CDK17, WNK1, ZBTB44, PPP1R11, TNNI3, KIAA1671, PRICKLE3, EMSY, TOR4A, WDR81, MYO3A, PLXNB1, SCAF1, H2BC3, UBE2O, CDKN1A, KIF2A, BRCA1, KIF23, KAT5, MKI67, TRA2A, PDE3A, PDE3B, RACGAP1,
BAHD1, CASKIN1, PBRM1, FRMD4B, GATA3, PELI1, RPS6, DUSP9, DUSP7, PIP5K1C, CTDSPL2, THOC5, ESR1, ESR2, TRPS1, MVD, SOX9, SRSF2, PIGB, ATR, MLPH, DEPDC5, DMXL1, CREBZF, SLC8B1,
PTPN12, PRKD2, PRKD3, RARA, TP53BP1, GRK7, GPR15, MAP3K11, RARG, PREX1, CDR2L, PRKD1, ANKRD33B, HNRNPU, PYGO2, STIM1, CDCA2, CDCA7, CHKB, DSP, CHERP, IL1A, AEBP2, KCNN2, ATOSB,
SRRM2, RALA, MSANTD4, POU5F1, SETD1A, SLX9, RBM15B, NELFA, TWIST1, MAP3K2, SETD2, GRWD1, CDC25A, UBR5, ALPK3, NUFIP2, JMJD6, BAG6, SUN2, SUN1, SF1, NHS, DGAT1, KCNH2, CDK13
